Set: PMC7097658-41573 2018 Article BFnrd2017152.nxml--DUB ZUP1
Species: Homo sapiens
Database: Enrichr library Rummagene transcription factors
Study: PMC7097658
Set type: gene sets mined from supplementary tables of open-access papers
Resource: https://rummagene.com/

Genes (12):
PSMD14, UCHL1, USP1, USP11, USP14, USP2, USP20, USP30, USP4, USP7, USP8, USP9X
